# isolated anhidrosis with normal sweat glands

Organism: Caenorhabditis elegans
Source: Alliance of Genome Resources disease annotations
Evidence codes: IEA electronic annotation

An anhidrosis that has material basis in homozygous mutation in the ITPR2 gene on chromosome 12p11.

Associated genes (1):
- itr-1 (Inositol 1,4,5-trisphosphate receptor itr-1): implicated via orthology, IEA based on ITPR2 (Hsa), Itpr2 (Mmu)

Identifier: DOID:0060603
Synonyms: ANHD; Dann-Epstein-Sohar syndrome; ITPR2-RELATED CONDITION
Parent terms: is a anhidrosis
